Iba57
Mus musculus, miEAA, miRTarBase mature

microRNAs (8):
- mmu-miR-1195
- mmu-miR-139-5p
- mmu-miR-181a-5p
- mmu-miR-3082-5p
- mmu-miR-3089-5p
- mmu-miR-665-3p
- mmu-miR-759
- mmu-miR-804
